Organism: Rattus norvegicus
Source: Gene Ontology annotations
Aspect: biological process
Evidence codes: IDA direct assay; IMP mutant phenotype; ISO sequence orthology

Genes annotated directly (3):
- Acsl3 (acyl-CoA synthetase long-chain family member 3): involved in, ISO
- Capn2 (calpain 2): involved in, IMP PMID:9481489
- Rab38 (RAB38, member RAS oncogene family): involved in, IDA PMID:28438206

GO term: positive regulation of phosphatidylcholine biosynthetic process
Any process that activates or increases the frequency, rate or extent of phosphatidylcholine biosynthetic process.
Identifier: GO:2001247
Synonyms: positive regulation of phosphatidylcholine anabolism; positive regulation of phosphatidylcholine biosynthesis; positive regulation of phosphatidylcholine formation; positive regulation of phosphatidylcholine synthesis
Parent terms: is a positive regulation of phospholipid biosynthetic process; is a regulation of phosphatidylcholine biosynthetic process
Regulates: positively regulates phosphatidylcholine biosynthetic process
